Organism: Pseudomonas aeruginosa PAO1
Source: Gene Ontology annotations
Aspect: biological process
Evidence codes: IBA biological aspect of ancestor; IEA electronic annotation

Genes annotated directly (1):
- dgkA (diacylglycerol kinase): involved in, IEA

Genes annotated directly: involved in, IBA (5):
lptA, PA0358, PA2537, PA3267, PA4351

GO term: phosphatidic acid biosynthetic process
The chemical reactions and pathways resulting in the formation of phosphatidic acid, any derivative of glycerol phosphate in which both the remaining hydroxyl groups of the glycerol moiety are esterified with fatty acids.
Identifier: GO:0006654
Synonyms: phosphatidate biosynthesis; phosphatidic acid anabolism; phosphatidic acid biosynthesis; phosphatidic acid formation; phosphatidic acid synthesis
Parent terms: is a phosphatidic acid metabolic process; is a glycerophospholipid biosynthetic process
